Organism: Bos taurus
Source: Gene Ontology annotations
Aspect: biological process
Evidence codes: IEA electronic annotation

Genes annotated directly (1):
- FH: involved in, IEA

GO term: fumarate metabolic process
The chemical reactions and pathways involving fumarate, the anion of trans-1,2-ethenedicarboxylic acid, the diastereoisomer of maleate. It is a key intermediate in metabolism and is formed in the TCA cycle from succinate and converted into malate.
Identifier: GO:0006106
Synonyms: fumarate metabolism
Parent terms: is a dicarboxylic acid metabolic process
